# lymphedema

Organism: Mus musculus (genes given as human orthologs)
Source: Harmonizome dataset MPO Gene-Phenotype Associations
Set type: phenotype
Association: gene-phenotype associations from phenotyping studies of knockout mice
Measurement: association by various assays depending on phenotype

Genes (9):
- ADM (adrenomedullin)
- CALCRL (calcitonin receptor like receptor)
- FLT4 (fms related receptor tyrosine kinase 4)
- FOXC2 (forkhead box C2)
- GJB2 (gap junction protein beta 2)
- PDPN (podoplanin)
- PTPN14 (protein tyrosine phosphatase non-receptor type 14)
- RAMP2 (receptor activity modifying protein 2)
- VEGFC (vascular endothelial growth factor C)

Link: http://www.informatics.jax.org/searches/Phat.cgi?id=MP:0003390
